# regulation of bile acid metabolic process

Organism: Homo sapiens
Source: Harmonizome dataset GO Biological Process Annotations 2025
Set type: biological process
Association: gene-biological process associations from curated gene annotations
Measurement: association by literature curation

Genes (7):
- CYP7A1 (cytochrome P450 family 7 subfamily A member 1)
- PANK2 (pantothenate kinase 2)
- ABCB11 (ATP binding cassette subfamily B member 11)
- SIRT1 (sirtuin 1)
- FGFR4 (fibroblast growth factor receptor 4)
- CES1 (carboxylesterase 1)
- NR1H4 (nuclear receptor subfamily 1 group H member 4)

Link: http://amigo.geneontology.org/amigo/term/GO:1904251
